Organism: Homo sapiens
Source: DrugCentral

Targets (6):
- ADRA1A (adrenoceptor alpha 1A): pKi 7.04; gpcr
- ADRA2A (adrenoceptor alpha 2A): pKi 7.82; gpcr
- ADRA2B (adrenoceptor alpha 2B): agonist; mechanism of action; pKi 5.98; gpcr
- ADRA2C (adrenoceptor alpha 2C): pKi 6.89; gpcr
- HTR1B (5-hydroxytryptamine receptor 1B): pKi 7.89; gpcr
- HTR1D (5-hydroxytryptamine receptor 1D): pKi 9.15; gpcr

Compound: xylometazoline
